Organism: Homo sapiens
Source: Harmonizome dataset GeneSigDB Published Gene Signatures
Set type: PubMedID
Association: gene-PubMedID associations by PubMedID of publication reporting gene signature
Measurement: association by data aggregation

Genes (33):
- GNAO1 (G protein subunit alpha o1)
- ZSCAN2 (zinc finger and SCAN domain containing 2)
- PRKACB (protein kinase cAMP-activated catalytic subunit beta)
- MNS1 (meiosis specific nuclear structural 1)
- OAZ1 (ornithine decarboxylase antizyme 1)
- CA3 (carbonic anhydrase 3)
- AFF3 (ALF transcription elongation factor 3)
- VHL (von Hippel-Lindau tumor suppressor)
- GLT8D1 (glycosyltransferase 8 domain containing 1)
- ARMC9 (armadillo repeat containing 9)
- PSMD2 (proteasome 26S subunit ubiquitin receptor, non-ATPase 2)
- LGALS2 (galectin 2)
- COL5A3 (collagen type V alpha 3 chain)
- R3HCC1L (R3H domain and coiled-coil containing 1 like)
- ITGB4 (integrin subunit beta 4)
- DNAJC17 (DnaJ heat shock protein family (Hsp40) member C17)
- UCK2 (uridine-cytidine kinase 2)
- RSPO1 (R-spondin 1)
- SGTA (small glutamine rich tetratricopeptide repeat co-chaperone alpha)
- EML4 (EMAP like 4)
- TTN (titin)
- CALCOCO1 (calcium binding and coiled-coil domain 1)
- REXO1 (RNA exonuclease 1 homolog)
- PCGF3 (polycomb group ring finger 3)
- HEMGN (hemogen)
- TRAF2 (TNF receptor associated factor 2)
- CX3CL1 (C-X3-C motif chemokine ligand 1)
- NEK4 (NIMA related kinase 4)
- ICAM1 (intercellular adhesion molecule 1)
- TRPC6 (transient receptor potential cation channel subfamily C member 6)
- DRC5 (dynein regulatory complex subunit 5)
- PLEKHM2 (pleckstrin homology and RUN domain containing M2)
- SCN1B (sodium voltage-gated channel beta subunit 1)

Gene set: 17525749-Table1
Study: PMID:17525749
Link: http://genesigdb.org/genesigdb/signaturedetail.jsp?signatureId=17525749-Table1
